Organism: Nakaseomyces glabratus CBS 138
Source: Candida Genome Database phenotype annotations

Genes whose perturbation gives this phenotype (22):
- ADA2 (chromatin-binding transcription regulator ADA2): null, homozygous diploid, classical genetics PMID:29311082
- ADA3: null, haploid, classical genetics PMID:36715154
- CKA2 (casein kinase 2 catalytic subunit CKA2): unspecified, unknown ploidy, classical genetics PMID:22909030
- CNA1: null, haploid, classical genetics, diminished tolerance and persistence relative to wild type PMID:41347791; null, haploid, classical genetics PMID:22690377
- CNB1 (calcineurin regulatory subunit B): null, haploid, classical genetics, diminished tolerance and persistence relative to wild type PMID:41347791; null, haploid, classical genetics PMID:22690377; null, haploid, classical genetics PMID:20100876
- CRZ1 (DNA-binding transcription factor CRZ1): null, haploid, classical genetics PMID:20100876; null, haploid, classical genetics, diminished tolerance and persistence relative to wild type PMID:41347791
- ERG6 (sterol 24-C-methyltransferase): null, haploid, classical genetics PMID:36047961
- FEN1: unspecified, unknown ploidy, classical genetics PMID:22909030
- GCN5 (histone acetyltransferase GCN5): null, haploid, classical genetics PMID:36715154; null, haploid, classical genetics PMID:35658596
- IFA38 (ketoreductase): unspecified, unknown ploidy, classical genetics PMID:22909030
- KRE5 (Kre5p): repressible, haploid, classical genetics, under repressive conditions PMID:27548283
- RCN1 (Rcn1p): null, haploid, classical genetics PMID:22690377
- SLG1 (Slg1p): null, haploid, classical genetics PMID:34305871
- SLT2 (mitogen-activated serine/threonine-protein kinase SLT2): null, haploid, classical genetics PMID:34305871
- SSD1 (mRNA-binding translational repressor SSD1): null, haploid, classical genetics PMID:32825653
- STB5 (Stb5p): null, haploid, classical genetics PMID:24657903
- SUR2 (sphingosine hydroxylase): unspecified, unknown ploidy, classical genetics PMID:22909030
- SUR4: unspecified, unknown ploidy, classical genetics PMID:22909030
- SWI4 (SBF complex DNA-binding subunit SWI4): null, classical genetics PMID:25175946
- SWI6 (transcriptional regulator SWI6): null, classical genetics PMID:25175946
- YPK2 (putative protein kinase YPK2): null, haploid, classical genetics PMID:34305871
- YPS1 (pepsin-like aspartic protease): null, haploid, classical genetics PMID:34305871

Phenotype: resistance to chemicals: decreased (micafungin)
Parent terms: is a resistance to chemicals: decreased
